Transcription factor: ZNF165 (zinc finger protein 165)
Species: Homo sapiens
Database: ChEA3 tissue library, innate immunity
Content: genes co-expressed with the factor in samples of this tissue

Co-expressed genes (300):
OR5F2P, RPL5P34, RP11-545J16.1, IGLC4, VTCN1, OR5V1, CTD-2335L22.6, MTND1P4, CTD-3057O21.1, ZNF90P2, PRR20C, RP1-249C1.1, MTND6P25, SMCP, NCR2, SLC17A1, ARL2BPP3, RP11-32B5.2, RP11-502M1.1, TULP3P1, MARK2P10, RP11-68E19.1, AC037482.2, RP11-56P9.6, RP11-378N18.1,
OR10Z1, AC074290.1, ELL2P3, AC090954.5, VDAC1P13, RP11-234P3.4, RP11-489M13.2, NCBP2L, TNP1, OR51E1, LARP1BP1, PPATP2, RP11-560A7.1, HMGN1P17, DSTNP4, AP000860.2, MTND4P5, RP11-278J20.2, RP11-876F14.2, ZSCAN12P1, RP11-490P13.2, RBMY1A1, SLCO1B1, BOD1P1, THAP12P6,
MTND6P20, ADAM21P1, HMGB1P46, OR5AL2P, OR7E43P, CT62, RP1-281E18.1, OR5M9, USP17L20, RP11-160K17.1, OR8K4P, RP11-1058G23.1, ENTPD2, PSG11, RPS26P21, RP11-432M8.15, CTD-2183H9.7, OR13C9, RP11-331O9.2, RPL37P25, INTS4P1, CTB-14A14.1, RPL21P12, RPL7AP69, RPS29P24,
DEFB108E, ABT1P1, OR2B4P, USP17L18, SNRPGP20, AP006294.2, CTC-327F10.1, XXYAC-YM21GA2.1, HSPB1P1, RP11-844G16.1, SPX, KRT18P66, OR52E2, RAC1P8, MTCO3P18, AMBP, RP11-51L5.4, LRRC3C, MUC7, TBC1D21, SNRPGP1, KNOP1P2, AC000362.1, MTND1P31, BIK,
RPS19P6, MTCYBP4, KRT20, AC008173.1, XRCC6P1, RP11-483E23.5, AC006133.3, RP4-640E24.1, KRT19P6, OR5BS1, OR1L6, ANO2, NMBR, AC069157.1, CYB5AP5, ARSFP1, RBMY1E, MIX23P2, KRTAP19-5, KRTAP13-5P, RP13-279N23.2, RP11-50O21.1, PHB1P14, MTCO3P28, RP11-397K18.1,
OR5M7P, CFAP144, RP11-1166P10.6, ITIH2, OR4C15, ADIPOR1P1, BTBD17, WNT6, HSPA1A, RP11-500M10.1, RP1-20N18.4, RP11-48L13.1, MUC5AC, CRYBA4, OR2W1, DNAH17, RP11-20I6.1, RP1-223D17.1, LY6G6C, RP11-192B18.1, VIP, RPS20P2, CFAP144P1, HSPA8P17, RP11-332P22.2,
RP11-170L9.1, GSTA3, ID1, OR2B3, OR5H5P, PPP1R15A, C19orf84, ABCG8, SLC32A1, MTND6P19, ACTR3BP6, PSMC1P8, MTCO1P9, RP4-673D20.6, RPS4XP12, FBXW10B, ZPLD1, CTD-2356P16.6, RP11-253M7.3, RP13-359K18.1, RP11-644F5.17, RP11-761N21.2, RP11-385M4.3, CNGA2, OR2J4P,
PSMD5, MTATP6P24, CTD-2007F2.1, EXOC3L2, RP11-390K5.1, HSPD1P10, CRYAB, SLC9C1, RP4-591B8.3, RP5-1049N15.2, RP11-216M21.8, SLC16A1P1, MYL1, CTD-2054H24.1, RP11-64D22.5, HSPA1B, OR6C65, RP11-740N7.3, RP3-474G15.1, RP11-288C17.3, MTND4P3, NLRP9P1, OR5H3P, MRPS17P3, AC132479.4,
PIP5K1P2, RP11-667F9.1, CYP7A1, RPS23P8, LY6G6D, CFAP95, RPA2P1, CYP2C61P, TUBB8P7, RP11-375D13.1, OR5B3, IGLC5, CTB-16J4.1, SEC61G, CYB5D1, PGLYRP3, CHRNA4, OR2A3P, CYP2C56P, TULP2, MTND2P19, RP11-23J9.3, RP11-507E23.1, RP11-360D2.1, CHORDC1,
RPS20P35, RP5-1065J22.2, OR8K1, KRTAP24-1, RP11-747H12.3, RP11-310H4.6, RP11-5O23.1, PCSK5, SPMIP6, BMS1P13, INTS4P2, NPAS4, ABC9-43961700F1.1, CLDN8, SLC60A2P1, ZNF554, NIFKP6, AZGP1P2, RP11-665E10.5, KRTAP22-1, RP11-566K19.9, DRC4, DIRC1, FLYWCH1P1, RP11-728D14.6,
ARL14EPL, RPL6P27, RPL39P3, FABP5P14, RNF103, OR52M2P, OR8K2P, RPL7P49, QRSL1P1, RPSAP48, RP6-24A23.6, TRIM49B, AC062016.3, AC016831.3, XXBAC-BPG118E17.10, CRISP2, OR4N3P, PRR20A, PRR20B, PRR20D, PRR20E, DDX4, GCNA, DNAJB11, C2CD4C,
SMIM35, HTR2C, GSG1L, ATP5F1AP4, RNASE9, AADACP1, RPS24P1, GEMIN2P1, RP11-81M19.1, RP11-831F12.4, RP11-618I10.2, CTD-2287O16.1, ING1, SRSF10P1, RPL31P53, AFG3L1P, RP11-10A2.1, RP11-109E12.4, RP4-668E10.3, HSPE1, MTCO1P43, OR6C74, TSPYL2, TRIM77BP, ABCA13
